Organism: Homo sapiens
Source: Enrichr library Virus-Host PPI P-HIPSTer 2020
Set type: human proteins that interact, or are predicted to interact, with a virus or viral protein
Resource: http://phipster.org/

Genes (102):
APP, ARHGEF4, ATAD3A, ATM, B2M, BAG3, BRCA1, C4BPA, CBX5, CD101, CD4, CD46, CD55, CD8A, CD8B, CDK2, CFH, CFHR3, CFHR4, CFHR5, CFTR, CSMD1, CSMD2, CSMD3, CSNK2A1,
CTNNB1, CUL1, DIAPH1, DNAL4, DYNLL1, DYNLL2, EGFR, ELAVL1, EP300, ERBB2, ESR1, EZR, FASLG, FBLN7, FMNL1, FN1, GRB2, GSK3B, HAPLN1, HSPA5, ICAM1, ICAM4, ICOS, IGSF3, ITGA4,
ITSN1, JAML, KIR3DS1, LAMA2, LILRB1, LILRB2, MPZL3, NMT1, NPM1, PAICS, PFAS, PKM, PLCG1, PSMC1, PSMC2, PSMC3, PSMC4, PSMC6, RAD23B, SCN2B, SEC16B, SELP, SFN, SQSTM1, SRC,
SRPK2, STAT1, STAT3, SUMO2, SVEP1, TAP2, TARS1, TERF1, TERF2, TIMD4, TK1, TP53, TRGV3, TRIB3, TRIM28, UBC, UBD, VARS1, VCAM1, VCP, VSTM2B, YWHAB, YWHAE, YWHAG, YWHAH,
YWHAQ, YWHAZ

Gene set: Human rhinovirus B37 full_polyprotein 1..2178
